# G protein-coupled ATP receptor activity

Organism: Xenopus tropicalis
Source: Gene Ontology annotations
Aspect: molecular function
Evidence codes: IBA biological aspect of ancestor; IEA electronic annotation

Combining with ATP and transmitting the signal across the membrane by activating an associated G-protein; promotes the exchange of GDP for GTP on the alpha subunit of a heterotrimeric G-protein complex.

Genes annotated directly (2):
- p2ry1 (purinergic receptor P2Y, G-protein coupled, 1): enables, IBA
- p2ry11 (purinergic receptor P2Y, G-protein coupled, 11): enables, IEA; IBA

Identifier: GO:0045031
Parent terms: is a G protein-coupled purinergic nucleotide receptor activity
